Gene set: ido1
Organism: Homo sapiens
Source: Harmonizome dataset GeneRIF Biological Term Annotations
Set type: biological term
Association: gene-biological term associations from literature-supported statements describing functions of genes
Measurement: association by literature curation
indoleamine 2,3-dioxygenase 1. This gene encodes indoleamine 2,3-dioxygenase (IDO) - a heme enzyme that catalyzes the first and rate-limiting step in tryptophan catabolism to N-formyl-kynurenine. This enzyme acts on multiple tryptophan substrates including D-tryptophan, L-tryptophan, 5-hydroxy-tryptophan, tryptamine, and serotonin. This enzyme is thought to play a role in a variety of pathophysiological processes such as antimicrobial and antitumor defense, neuropathology, immunoregulation, and antioxidant activity. Through its expression in dendritic cells, monocytes, and macrophages this enzyme modulates T-cell behavior by its peri-cellular catabolization of the essential amino acid tryptophan.[provided by RefSeq, Feb 2011] (NCBI Entrez Gene Database, 3620)

Genes (12):
DMBT1 EIF2AK2 IDO1 IDO2 IFNB1 IL22 IL27 LEF1 MAPK14 NFKB1 PRDM1 PTGS2
